OR2K2 (Homo sapiens): relations recorded in MSigDB transcription factor motif sets

OR2K2 has its expression controlled by GCM1; ONECUT1; STAT5A.